Organism: Homo sapiens
Source: miEAA, GO Annotations indirect mature

microRNAs (28):
- hsa-let-7a-3p
- hsa-let-7b-3p
- hsa-let-7f-1-3p
- hsa-let-7f-2-3p
- hsa-miR-1185-1-3p
- hsa-miR-1185-2-3p
- hsa-miR-124-3p
- hsa-miR-1276
- hsa-miR-16-5p
- hsa-miR-30a-5p
- hsa-miR-30b-5p
- hsa-miR-30c-5p
- hsa-miR-30d-5p
- hsa-miR-30e-5p
- hsa-miR-3614-5p
- hsa-miR-3616-5p
- hsa-miR-4282
- hsa-miR-4789-5p
- hsa-miR-4795-5p
- hsa-miR-4802-3p
- hsa-miR-487a-5p
- hsa-miR-487b-5p
- hsa-miR-573
- hsa-miR-582-3p
- hsa-miR-582-5p
- hsa-miR-591
- hsa-miR-942-3p
- hsa-miR-98-3p

microRNA set: protein geranylgeranyltransferase activity (GO:0004661)
